Organism: Homo sapiens
Source: Enrichr library Tissue Protein Expression from ProteomicsDB
Set type: proteins with high abundance in a cell line or tissue by mass spectrometry
Resource: https://www.proteomicsdb.org/

Genes (301):
MARCHF9 IFNB1 KL ZDHHC12 ELFN2 TRIB1 RTL8B AXIN2 EIF5A2 MFNG C9orf72 RNF10 BORA NAIP FOS ZNF56P LYSMD1 RPP21 PRR9 KLRG2 ETV5 BLK ZNF543 GPR162 ATP5MC1
TRIM34 ZNF611 DDX11 RAD51C ZFP57 FAM222A RFWD3 C6orf132 BRI3 SLC35F1 PRF1 INSC SH2B3 ZNF79 HIPK3 USP49 ABCB4 TOP1MT HTR1B KRT37 SENP5 ZBTB38 WIPF3 SLC7A6OS MICB
NTSR1 CMYA5 DCSTAMP PPP1R3F DHRS7C ALAS1 PTCH1 MBD5 TRIB3 TAF1L IFRD1 ZBTB9 GAB3 KCNK5 RBM20 ASMT FOXN3 SLC52A3 TSSK1B THSD1 BEX4 PBOV1 PLCE1 MIDN NAGS
CXXC4 SAGE1 CNGA2 NFATC4 MAB21L4 PCGF1 TNFRSF1B NDFIP2 PRRG2 ZNF697 ZRANB3 PBX4 ZNF404 CYP2B6 C12orf56 PRDM9 FBXL12 RGS4 MOBP LACTBL1 FAM182A ZNF556 ARL11 CHRNA5 ZNF324
TSPYL1 PDCL2 ZNF205 ADAT3 SLC14A2 SLC6A8 MAMLD1 SSX8P DAOA RFPL1 HSP90AA2P IQCH BMP4 ZNF818P EDAR LRRC73 ZFAND5 SP9 FHL5 GLI3 USP20 MCF2L RNF38 TMEM215 TRPV1
OSBPL6 HTR1D NAA80 PIGP GLDN ERFE ACOT11 FBXL16 MZT1 CAPRIN2 DUSP8 APOBEC3B DOK7 AUTS2 WNT5A PYY LINC01546 GPR161 CLDN2 MOV10L1 TMEM45B MMP15 CYP4Z2P LRTM2 C9orf85
PDZD2 MTCL3 NKAPD1 CEP70 DCAF6 XKR7 BAALC OSMR AMBRA1 ZDHHC2 SLC2A6 RGPD5 ULBP3 FZD9 STMN3 P2RY6 PADI1 OSR2 APOBEC3F FAM171B JAG2 POLM WDR83 STOX1 TAS2R60
IL17A ZDHHC4 ST8SIA2 PLEKHM3 OR4D6 ZBTB45 ZNF107 C5orf24 AKIRIN2 CFAP92 LELP1 SLC7A2 ZNF280B DHRS4L1 CCDC110 TMEM240 CCDC34 LATS2 DRC5 FER1L6-AS1 LINC02899 UGCG GRIK3 RANBP3L VSX1
PHLDB3 ABLIM2 ACSM4 DUXA LNX2 GRIN2C RPP25 SSPOP RMI1 LTBR RUBCN PHF1 OR6C68 AP4M1 PDX1 CELF4 BFAR FEM1C C15orf62 KCNV2 POU3F2 DGCR2 ATOSA PRDM10-DT ABTB3
ZNRF1 IKZF5 ZNF385A ALS2 FOSL1 FREM1 E2F7 UBOX5 RAPGEF3 SEMA6B MED12L MZF1 KLHL32 USP29 HYLS1 CIRBP-AS1 PABPC4L TOB1 PPP1R15A SIGLEC15 PDZD9 ZFP62 IL13RA1 ZNF569 ZNF71
ROM1 NTRK3 ZNF329 ABHD13 ZSWIM7 PCLO GOLGA7B DNAJC27 RHEBL1 PNPLA7 IQCF1 ZNF431 RAB6C ENDOV R3HCC1L DIPK1B XBP1 PTPN3 FBXO11 RUSC1 NLRP11 CD6 TEKT4 FEV ETV4
UBXN10 FAM81A BSN USP43 ZNF497 RNF166 PLEKHH2 PCDHAC1 PTOV1 ADAM19 TTLL1 ARHGAP36 MAPK8IP1 FBXO42 UBQLNL MOSPD1 MFAP3L ACTRT1 NELL1 FHOD3 TRPC4AP PKD1L3 KANSL1 DROSHA DTX3
FTHL17

Gene set: SW-480 cell
